# NKRF (NFKB repressing factor)

Organism: Homo sapiens
Source: ChEA3 tissue library, adipose
Content: genes co-expressed with the factor in samples of this tissue

Co-expressed genes (300):
G3BP2, SRP72, NUFIP1, NIP7, SINHCAF, CCT6A, TWNK, IPO7, COPB2, SERBP1, MBTPS2, NUDCD1, SMIM13, IKBIP, SRPK1, TEX30, HDAC2, CDK7, LRRC42, TSR1, LYAR, RAB10, KDELR2, UBE2Z, SPDL1,
LMAN1, GTF2F2, MINPP1, HPRT1, CALU, CHD1L, EIF2S1, NIPA2, CTPS1, YIPF5, SRP54, AGPAT5, STT3A, NSF, RIOK1, DDX20, PPAT, ZWILCH, ARCN1, PDIA3, TMEM263, POLR3G, C10orf88, RMI1, TBPL1,
EPRS1, CLDN12, GTPBP4, ZUP1, PRRC1, RPAP3, DYNC1LI1, FAF2, CAPRIN1, PIGW, DNAJB11, LRRC59, DBF4, NOLC1, RAI14, CCT8, TSLIG3A, CCNE1, TLCD3A, DCAF13, TFG, MSANTD4, OSTC, MBLAC2, TARS1,
DEPDC7, CKAP4, NPM1, HSPH1, DHX9, GOT2, CLP1, ZFP69B, ZNF239, ARF4, HSP90B1, ARFGAP3, CCT2, HMGB3, METAP1, HMGN1, PDIA6, SMARCA1, EEF1E1, DSCC1, COPB1, HIF1A, RPF2, SET, THAP10,
ARSJ, DHX15, RBBP8, GTF3C4, PREP, CLIC4, HSPA13, PRMT6, POGLUT2, RAN, YME1L1, CENPS, IGF2BP2, INTS13, ALG2, SEC61A1, CBX1, SLC35B2, ZNF146, PIP5K1A, UCK2, RLIG1, DNAAF2, UTP18, PFN2,
MTPN, MORF4L2, MANF, SEC24A, NUDT11, NOC3L, SSR3, PIGK, DNAJB4, LRRC8D, ZDHHC13, SLC35A2, METAP2, DENR, DDAH1, FKBP14, LTV1, YY2, C18orf54, YWHAQ, ABCE1, GSPT2, TWF1, ZBTB9, FBXO45,
VTA1, TXNDC5, UBFD1, MZT1, GMPS, REXO2, SHLD3, C8orf48, TMED7, EIF2S2, TIPRL, FN1, STARD3NL, MIS18A, IL17RB, KCTD17, TOR1A, ELOVL4, DPY19L1, PAICS, BORA, GPX8, CUL2, GOLM1, XRN2,
TPBG, FKBP10, PRPS1, WDHD1, TIGAR, GRSF1, RAD54B, PPP2CA, TES, MYDGF, TUSC3, ADAM9, TMEM171, ARMCX2, PARPBP, GNL2, HSBP1, MSANTD3, KNSTRN, ZW10, PI4K2B, HNRNPAB, PSMD2, MAP3K7, HSPD1,
ACTL6A, CDC50A, CSE1L, PLOD1, EXTL2, SLC39A7, ARF6, NCS1, MB21D2, UBQLN2, TSPAN5, TFB1M, KBTBD8, NAT14, PDIA5, CEP15, ITGA5, SPCS3, CKS2, ADORA2B, RP2, MAK16, ZDHHC5, TAF9, BBS7,
CHST10, JPT1, SSR1, GTF2E1, PTP4A1, TMED9, SERP2, SLC16A3, PHAX, MAPK6, P4HA1, RAD51, HNRNPF, CSTF2, RUVBL1, TRAM1, STK17A, ATXN10, SYNCRIP, GARS1, TOMM34, CBX3, BLMH, BTG3, GZF1,
ADSS2, ADAM10, NPTN, PUM3, ANKRD34A, RABIF, FAM3C2P, ULBP2, SLC7A1, ATIC, RARS1, SF3A3, TCTN3, CARNMT1, MGME1, MAGED1, ALDH18A1, RPL22L1, CCDC138, HARS1, LRP12, RAD1, LDHA, ZNF607, PANX1,
THG1L, CHAC2, PGAM1, ERCC2, SCRN1, PGM2, TWSG1, HOMER1, NDC1, TNFRSF12A, ARL13B, C8orf88, RPN2, TPM4, HNRNPR, BRSK1, CAPZA1, COL1A2, NAP1L5, PRKCA, FAM3C, KLF16, MCFD2, RRS1, DYNLT2B
